# chemotaxis

Organism: Homo sapiens
Source: Harmonizome dataset Phosphosite Textmining Biological Term Annotations
Set type: biological term
Association: protein-biological term associations by occurrence of biological term in abstracts of publications describing phosphosite on protein
Measurement: association by text-mining

The directed movement of a motile cell or organism, or the directed growth of a cell guided by a specific chemical concentration gradient. Movement may be towards a higher concentration (positive chemotaxis) or towards a lower concentration (negative chemotaxis). (Gene Ontology, GO_0006935)

Genes (79):
JUN EZR ZAP70 PPP1R12A GAB1 CTTN VAV1 PIK3R1 AQP9 KDR HCLS1 SRC ABL1 PTK2B FPR2 GSK3A SSH1 SWAP70 C5AR2 PRKCZ FTH1 SSH2 RPS6KB1 LIMK1 EPHB1
MAPK3 LCK LGALS3 ENPP2 RDX LAT RELA ERBB2 CD247 CD44 H3C1 GMFG PLAU WAS VIM MAPK15 NCF1 STAT1 ACP1 PLD2 MYH9 MET MAPK1 PLCG1 PTK2
F3 GSK3B MAPK14 KIT LIMK2 SHC1 ABL2 NTRK1 MAPK8 PDGFRA PXN PDGFRB PRKACA PTEN S1PR1 CCR5 NUMB EGFR CFL1 TEK RET MYL12B LSP1 LTB4R2 MSN
LYN AKT1 ERBB3 PDE8A
